Organism: Drosophila melanogaster
Source: Alliance of Genome Resources disease annotations
Evidence codes: IEA electronic annotation

Associated genes (1):
- Mcm6 (Minichromosome maintenance 6): implicated via orthology, IEA based on MCM6 (Hsa)

Disease: lactose intolerance
A carbohydrate metabolic disorder that is characterized by the impaired ability to digest lactose.
Identifier: DOID:10604
Synonyms: alactasia; Dairy Product Intolerance; Hypolactasia; Lactose Malabsorption; LM - lactose malabsorption; milk sugar intolerance
Parent terms: is a carbohydrate metabolic disorder; is a Malabsorption Syndromes
